Lactococcus virus P2: curated Gene Ontology annotations
Source: UniProt-GOA
Evidence codes: IDA direct assay; IPI physical interaction

virion attachment to host cell (biological process, GO:0019062)
- rbp (Receptor binding protein): involved in, IDA PMID:24027307

protein binding (molecular function, GO:0005515)
- D3WAD3 (Distal tail protein): enables, IPI with UniProtKB:D3KFX4 PMID:20351260
- D3KFX4 (Baseplate protein gp16): enables, IPI with UniProtKB:D3WAD3 PMID:20351260

single-stranded DNA binding (molecular function, GO:0003697)
- Q6JM09 (SSB protein): enables, IDA PMID:23429182; enables, IDA PMID:19719513

T=7 icosahedral viral capsid (cellular component, GO:0039620)
- D3WAC5 (Capsid protein): located in, IDA PMID:24027307

viral portal complex (cellular component, GO:0046798)
- D3WAC3 (Probable portal protein): part of, IDA PMID:24027307

virus tail, baseplate (cellular component, GO:0098025)
- rbp: located in, IDA PMID:24027307

virus tail, tube (cellular component, GO:0098026)
- Q9MCC1 (Tail tube protein): located in, IDA PMID:24027307
